GO Biological Process 2018
Organism: Caenorhabditis elegans
Source: WormEnrichr
Each entry lists genes annotated to a Gene Ontology biological process.

glycogen catabolic process (GO:0005980): aagr-2, aagr-1, epg-7, pygl-1, aagr-3, agl-1
zinc ion homeostasis (GO:0055069): zipt-7.2, haly-1, zipt-15, zipt-16, zipt-17, zipt-7.1, zipt-13
Mo-molybdopterin cofactor biosynthetic process (GO:0006777): moc-6, moc-3, moc-1, lin-46, moc-5
nuclear envelope reassembly (GO:0031468): ubxn-2, let-92, ima-2, lpin-1, lem-4
UDP metabolic process (GO:0046048): F40F8.1, mig-23, apy-1, C29F7.3, ntp-1, uda-1
NAD metabolic process (GO:0019674): ndx-9, nprt-1, qns-1, kmo-2, kmo-1, mdh-1
glycoside catabolic process (GO:0016139): hpo-13, R08F11.1, W03G11.3, Y105E8B.9, gana-1
response to organic cyclic compound (GO:0014070): egl-3, umps-1, daf-11, daf-12, hsp-90
phospholipid scrambling (GO:0017121): scrm-8, scrm-7, scrm-4, scrm-3, scrm-6, scrm-5, scrm-2, scrm-1
cristae formation (GO:0042407): W04C9.2, ymel-1, spg-7, immt-1, dnj-9, immt-2
mitochondrial electron transport, cytochrome c to oxygen (GO:0006123): cox-4, cox-6A, cox-5B, cyc-2.2, cox-5A, cox-7C, cyc-2.1
rRNA pseudouridine synthesis (GO:0031118): nola-3, garr-1, Y48A6B.3, K07E8.7, dkc-1
phospholipid translocation (GO:0045332): tat-1, tat-2, tat-3, tat-4, tat-5, tat-6
septin ring organization (GO:0031106): C18B2.5, unc-59, ani-1, ani-2, ani-3, rtkn-1, unc-61
positive regulation of cilium assembly (GO:0045724): grdn-1, dyf-5, osm-3, kap-1, F26F2.7
cellular response to amino acid starvation (GO:0034198): F54B8.4, sesn-1, nprl-2, nprl-3, impt-1, depd-5
mitochondrial respiratory chain complex I assembly (GO:0032981): nuaf-3, ndus-8, ndub-3, F56B3.11, nduf-7, nuaf-1, nuaf-7
N-terminal peptidyl-methionine acetylation (GO:0017196): natc-2, natb-1, hpo-29, F30F8.10, cra-1
regulation of gastrulation (GO:0010470): ama-1, pac-1, gpc-1, wrm-1, oma-1, ulp-2, sig-7, srgp-1
ATP metabolic process (GO:0046034): clk-1, parg-2, parg-1, ndx-4, ntp-1, figl-1, vha-10
GTP metabolic process (GO:0046039): nmrk-1, moc-1, lin-46, T22D1.3, ntp-1
phosphatidylcholine biosynthetic process (GO:0006656): ckb-4, mboa-6, pmt-2, pmt-1, cka-2, cka-1, ckb-2, pcyt-1
positive regulation of helicase activity (GO:0051096): mtss-1, msh-2, rpa-1, rpa-2, msh-6
mRNA cleavage (GO:0006379): clpf-1, pcf-11, pfs-2, cpsf-1, suf-1, csr-1
intra-S DNA damage checkpoint (GO:0031573): eme-1, msh-2, tipn-1, mre-11, hus-1, hpr-9, mus-81
long-chain fatty acid metabolic process (GO:0001676): let-767, cyp-33E2, fat-6, fat-5, dagl-2
protein N-linked glycosylation via asparagine (GO:0018279): uggt-2, uggt-1, ostb-1, stt-3, ZK686.3, ribo-1
maturation of LSU-rRNA from tricistronic rRNA transcript (SSU-rRNA, 5.8S rRNA, LSU-rRNA) (GO:0000463): H06I04.3, rpl-35, nol-9, bop-1, Y54E10A.10, rpl-7, wdr-12, lpd-7
cellular polysaccharide biosynthetic process (GO:0033692): bus-17, hst-2, bre-5, sqv-7, glf-1, F48F7.3, bus-2
positive regulation of autophagy (GO:0010508): sesn-1, nprl-2, pha-4, epg-7, lipl-4
N-glycan processing (GO:0006491): mans-3, mans-4, mans-1, mans-2, galt-1, aman-3, aman-2
phosphatidylethanolamine biosynthetic process (GO:0006646): psd-1, mboa-6, cept-2, ept-1, cept-1
glutamate metabolic process (GO:0006536): got-1.2, glna-1, glna-2, oatr-1, glna-3, W07E11.1, prdh-1
negative regulation of phosphorylation (GO:0042326): clk-1, isp-1, prmt-1, pie-1, gsp-1, lem-4, vhp-1
regulation of BMP signaling pathway (GO:0030510): daf-4, spg-20, unc-40, daf-5, drag-1
cellular response to amino acid stimulus (GO:0071230): ragc-1, sesn-1, lmtr-2, raga-1, daf-15
folic acid-containing compound biosynthetic process (GO:0009396): mai-2, mai-1, C25G4.2, Y106G6E.4, dhfr-1
histone H3 acetylation (GO:0043966): taf-9, sir-2.1, taf-12, pole-4, elpc-4
peptidyl-lysine trimethylation (GO:0018023): set-29, swd-2.1, swd-2.2, rbbp-5, set-27, set-26
pre-mRNA cleavage required for polyadenylation (GO:0098789): R06C1.4, cpsf-4, cpf-2, cpsf-3, fipp-1
